LRR domain binding
Macaca mulatta, Gene Ontology annotations

Binding to a LRR domain (leucine rich repeats) of a protein.

Identifier: GO:0030275
Parent terms: is a protein domain specific binding
Child terms with annotated genes: leucine zipper domain binding (7)
Aspect: molecular function
Evidence codes: IEA electronic annotation

Genes annotated directly: enables, IEA (5):
- LRRFIP2 (LRR binding FLII interacting protein 2)
- POLR2J (RNA polymerase II subunit J)
- ROBO1 (roundabout guidance receptor 1)
- STK11 (serine/threonine kinase 11)
- ZXDC (ZXD family zinc finger C)

Further genes annotated to more specific terms (7):
CRX, ATF2, ATF4, NRL, PAWR, DDIT3, AATF
